# LINC02760

Organism: Homo sapiens
Source: Enrichr library lncHUB lncRNA Co-Expression
Set type: genes whose expression correlates most with the named gene across public RNA-seq samples
Resource: https://amp.pharm.mssm.edu/lnchub/

Genes (100):
SMDT1, NSUN5, MMP17, HSFX3, EEF2KMT, PDXP, HSFX4, ETDA, OTULIN, WBP2NL, TTLL12, LZTR1, TFIP11, TMPRSS9, CENPM, ABCF2, POLDIP3, MSC, LGALS1, MAFF, SNAP29, EXOSC4, VPS33B, PNPLA3, RAB32,
ZNF354A, DESI1, ANKRD54, MCAT, TCF20, SCARF2, DCUN1D2, ACOT7, PARVB, OR7C1, LZTS1, PLOD1, PTTG1, CRTAC1, SLC7A4, P2RX6, OR4C13, TTLL1, SLC6A17, SLC6A15, TPTE2, L3MBTL2, OR4K5, TSPO, PHETA2,
CYB5R3, TTC23L, TEKTIP1, SRM, EMP3, SNU13, OR5B17, FEZF1, CBLL2, LRRC37A3, LENEP, LHB, TRIM52, SAMM50, MTHFD1L, TMEM201, KRTAP20-3, SOX10, MFSD12, KRTAP19-1, HPS4, TMEM177, CRKL, CERK, GRM1,
DNAJB7, RRP7A, NDUFA6, PCID2, DGCR6L, PIR, MINDY4B, SH3TC2, GDF5, OR7A17, PACSIN2, BRD9, PTH, DNAJA4, THAP7, NOL12, PTTG2, ADPRHL1, GRAMD4, ETV2, ERC1, SRRD, ABCD1, OR4P4, NAGA
